Organism: Mus musculus
Source: MSigDB 2026.2.Mm, GO biological process

Members (18):
a Appl1 Atp7a Cdh3 Ctns Gipc1 Mc1r Mfsd12 Opn3 Pmel Pomc Rab38 Rapgef2 Slc24a5 Slc7a11 Tyrp1 Wnt5a Zeb2

Gene list: GOBP_REGULATION_OF_SECONDARY_METABOLIC_PROCESS
regulation of secondary metabolic process
Exact source: GO:0043455
